# PMC7806950-mmc4.xlsx-Sheet1-Table S4 Changes In Expression Among Developmental And Myogenic DEGs Following Targeting Of dSaCas9-repressors To DUX4 DUX4

Organism: Homo sapiens
Source: Enrichr library Rummagene transcription factors
Set type: gene sets mined from supplementary tables of open-access papers
Resource: https://rummagene.com/

Genes (23):
- ACSM5 (acyl-CoA synthetase medium chain family member 5)
- CKM (creatine kinase, M-type)
- CMPK2 (cytidine/uridine monophosphate kinase 2)
- COL10A1 (collagen type X alpha 1 chain)
- COL9A2 (collagen type IX alpha 2 chain)
- FRAS1 (Fraser extracellular matrix complex subunit 1)
- FRZB (frizzled related protein)
- GRIA1 (glutamate ionotropic receptor AMPA type subunit 1)
- ITGA8 (integrin subunit alpha 8)
- KREMEN2 (kringle containing transmembrane protein 2)
- LY6E (lymphocyte antigen 6 family member E)
- MEF2C (myocyte enhancer factor 2C)
- MYBPC2 (myosin binding protein C2)
- MYH1 (myosin heavy chain 1)
- MYOD1 (myogenic differentiation 1)
- MYOG (myogenin)
- PARP14 (poly(ADP-ribose) polymerase family member 14)
- PRELP (proline and arginine rich end leucine rich repeat protein)
- SPTBN5 (spectrin beta, non-erythrocytic 5)
- TM6SF1 (transmembrane 6 superfamily member 1)
- TPPP3 (tubulin polymerization promoting protein family member 3)
- TRIM14 (tripartite motif containing 14)
- TYMP (thymidine phosphorylase)

Study: PMC7806950
